ornithine decarboxylase activity
Aspergillus nidulans FGSC A4, Gene Ontology annotations

Catalysis of the reaction: L-ornithine + H+ = CO2 + putrescine.

Identifier: GO:0004586
Parent terms: is a carboxy-lyase activity
Aspect: molecular function
Evidence codes: IBA biological aspect of ancestor; IEA electronic annotation

Genes annotated directly (1):
- ANIA_03846 (ornithine decarboxylase): enables, IBA; IEA
